Autosomal recessive progressive external ophthalmoplegia
Homo sapiens, Orphanet rare diseases and associated genes

A rare genetic, neuro-ophthalmological disease characterized by progressive weakness of the external eye muscles, resulting in bilateral ptosis and diffuse, symmetric ophthalmoparesis. Additional signs may include generalized skeletal muscle weakness, muscle atrophy, sensory axonal neuropathy, ataxia, cardiomyopathy, and psychiatric symptoms. It is usually more severe than autosomal dominant form.

Identifier: ORPHA:254886
Parent terms: is a Multiple mitochondrial DNA deletion syndrome; is a Neurometabolic disease; is a Progressive external ophthalmoplegia

Associated genes (4):
- TOP3A (DNA topoisomerase III alpha): disease-causing germline mutation(s), PMID:29290614 PMID:36544354
- RRM1 (ribonucleotide reductase catalytic subunit M1): disease-causing germline mutation(s), PMID:35617047
- POLG (DNA polymerase gamma, catalytic subunit): disease-causing germline mutation(s), PMID:11431686 PMID:20301791
- TK2 (thymidine kinase 2): disease-causing germline mutation(s), PMID:21937588
